Disease: X-linked intellectual disability, Golabi-Ito-hall type
Species: Homo sapiens
Database: GenCC gene-disease validity submissions
Identifier: MONDO:0019768

Genes (1):
- PQBP1 (polyglutamine binding protein 1): supportive (x-linked, Orphanet)
